Organism: Gallus gallus
Source: Gene Ontology annotations
Aspect: molecular function
Evidence codes: IBA biological aspect of ancestor; IEA electronic annotation

Genes annotated directly (1):
- HIF1AN (hypoxia inducible factor 1 alpha subunit inhibitor): enables, IEA; IBA

GO term: [protein]-asparagine 3-dioxygenase activity
Catalysis of the reaction: peptidyl L-asparagine + 2-oxoglutarate + O2 = peptidyl 3-hydroxy-L-asparagine + succinate + CO2.
Identifier: GO:0036140
Synonyms: peptidyl-asparagine 3-dioxygenase activity
Parent terms: is a 2-oxoglutarate-dependent dioxygenase activity; is a catalytic activity, acting on a protein
